Organism: Nakaseomyces glabratus CBS 138
Source: Gene Ontology annotations
Aspect: biological process
Evidence codes: IGI genetic interaction; ISA sequence alignment

Genes annotated directly (1):
- STE20 (mitogen-activated protein kinase kinase kinase kinase STE20): acts upstream of or within, IGI with SGD:S000000999 PMID:15164359; ISA PMID:15164359

GO term: signal transduction involved in filamentous growth
Relaying of environmental signals promoting filamentous growth.
Identifier: GO:0001402
Parent terms: is a signal transduction; part of filamentous growth
